nuclear-transcribed mRNA catabolic process, RNase MRP-dependent (GO:0000294)
Mus musculus, miEAA, GO Annotations indirect mature

microRNAs (19):
mmu-miR-126a-5p, mmu-miR-1933-3p, mmu-miR-27a-5p, mmu-miR-297a-5p, mmu-miR-297b-5p, mmu-miR-297c-5p, mmu-miR-3097-3p, mmu-miR-329-3p, mmu-miR-362-3p, mmu-miR-434-3p, mmu-miR-466f-3p, mmu-miR-466i-3p, mmu-miR-466m-3p, mmu-miR-466n-3p, mmu-miR-466o-3p, mmu-miR-466q, mmu-miR-5119, mmu-miR-675-3p, mmu-miR-717
